Flotillins (FLO)
Drosophila melanogaster, FlyBase gene groups

Identifier: FBgg0000211

Members (2):
- Flo1 (Flotillin 1)
- Flo2 (Flotillin 2)
